Organism: Danio rerio
Source: ZFIN single-gene phenotypes, by affected structure or process
Aspect: biological process

Genes whose perturbation gives this phenotype (9):
- arnt2 (aryl hydrocarbon receptor nuclear translocator 2): (disrupted) arnt2<hi1715Tg/hi1715Tg> ZDB-PUB-090422-17
- cldn5a (claudin 5a): (disrupted) AB + MO2-cldn5a + MO4-tp53 ZDB-PUB-100119-19; (disrupted) AB + MO2-cldn5a ZDB-PUB-100119-19
- dicer1 (dicer 1, ribonuclease III): (disrupted) dicer1<hu715/hu715> ZDB-PUB-110701-1
- gas2l3 (growth arrest specific 2 like 3): (disrupted) AB + MO1-gas2l3 ZDB-PUB-140819-3
- grhl2b (grainyhead like transcription factor 2b): (disrupted) WT + MO2-grhl2b ZDB-PUB-120111-25
- nin (ninein (GSK3B interacting protein)): (occurrence) tg2229Tg + MO1-nin ZDB-PUB-120831-3
- pgap3 (post-GPI attachment to proteins phospholipase 3): (disrupted) AB + MO1-pgap3 + MO4-tp53 ZDB-PUB-200731-13
- pnpo (pyridoxamine 5'-phosphate oxidase): (disrupted) AB + MO1-pnpo ZDB-PUB-191017-6
- spg11 (SPG11 vesicle trafficking associated, spatacsin): (disrupted) WT + MO1-spg11 ZDB-PUB-100420-31

Further genes annotated to more specific terms (6):
ctnna1, foxl1, lmx1ba, rfng, slc2a2, wnt1

Phenotype: ventricular system development
The process whose specific outcome is the progression of the brain ventricular system over time, from its formation to the mature structure. The brain ventricular system consists of four communicating cavities within the brain that are continuous with the central canal of the spinal cord. These cavities include two lateral ventricles, the third ventricle and the fourth ventricle. Cerebrospinal fluid fills the ventricles and is produced by the choroid plexus.
Identifier: GO:0021591
Parent terms: is a system development; is a animal gross anatomical part developmental process; part of brain development
Child terms with annotated genes: fourth ventricle development (6)
